# toxin biosynthetic process (GO:0009403)

Organism: Homo sapiens
Source: miEAA, GO Annotations indirect mature

microRNAs (14):
hsa-miR-6512-3p hsa-let-7b-5p hsa-miR-4252 hsa-miR-7703 hsa-miR-508-5p hsa-miR-766-3p hsa-miR-1292-3p hsa-miR-6849-3p hsa-miR-8073 hsa-miR-6720-5p hsa-miR-4793-3p hsa-miR-196a-3p hsa-miR-221-5p hsa-miR-3128
